# aly-1 (Chromatin target of PRMT1 protein C-terminal domain-containing protein)

Organism: Caenorhabditis elegans
Source: GTRD 18.06
Method: at least one ChIP-seq meta-cluster of the factor in the promoter, -1000 to +100 bp from the transcription start site

Bound genes (38):
- C27H5.9 (ncRNA)
- ZK994.7 (ncRNA)
- H09I01.4 (ncRNA)
- C51F7.3 (ncRNA)
- F17H10.t1 (tRNA-Gly)
- his-31 (Histone H4)
- 21ur-13979 (ncRNA)
- C04G6.12 (ncRNA)
- K10H10.11 (ncRNA)
- C02B4.t2 (tRNA-Tyr)
- C04A11.t1 (tRNA-Leu)
- K12H4.5 (uncharacterized protein)
- R01H5.t1 (tRNA-Thr)
- H09I01.2 (ncRNA)
- ZK994.t2 (tRNA-Lys)
- C51F7.4 (ncRNA)
- dhs-8 (SDR family NAD(P)-dependent oxidoreductase)
- his-4 (Histone H2B 2)
- twk-5 (Potassium channel domain-containing protein)
- C02B4.8 (ncRNA)
- Y43F8C.22 (ncRNA)
- F32E10.10 (ncRNA)
- C46C2.8 (ncRNA)
- F17H10.8 (ncRNA)
- F29C4.t1 (tRNA-Arg)
- K10H10.14 (ncRNA)
- spcs-3 (Signal peptidase complex subunit 3)
- F29C4.12 (ncRNA)
- mrps-28 (Mitochondrial Ribosomal Protein, Small)
- B0334.12 (ncRNA)
- C16B8.t3 (tRNA-Pro)
- his-65 (Histone H2A)
- his-60 (Histone H4)
- C16B8.t2 (tRNA-Pro)
- R01H5.2 (ncRNA)
- mir-51 (ncRNA)
- F36H1.17 (ncRNA)
- T06C12.16 (ncRNA)
